Gene list: Abnormal Enamel Mineralization MP:0030450
Species: Mus musculus
Database: Enrichr library MGI Mammalian Phenotype Level 4 2024
Set type: genes associated with a phenotype
Resource: http://www.informatics.jax.org/

Genes (10):
Adgrf2, Amelx, Amtn, Cnnm4, Enam, Nectin1, Relt, Rogdi, Slc24a4, Tnn
